Relations of Homo sapiens EOLA1 in curated interaction databases, through Pathway Commons

EOLA1 interacts with CRYGS (BioGRID) [PMID 33961781]; FAM218A (BioGRID) [PMID 33961781]; FIGNL2 (BioGRID) [PMID 33961781]; GTF2IRD1 (BioGRID) [PMID 33961781]; HINT2 (BioGRID) [PMID 33961781]; MT2A (IntAct/HPRD) [PMID 15541360].